Organism: Homo sapiens
Source: miEAA, miRPathDB GO Biological process mature

microRNAs (41):
hsa-let-7b-5p, hsa-miR-100-5p, hsa-miR-1296-5p, hsa-miR-130a-3p, hsa-miR-138-5p, hsa-miR-144-3p, hsa-miR-149-5p, hsa-miR-155-5p, hsa-miR-15a-5p, hsa-miR-15b-5p, hsa-miR-16-5p, hsa-miR-17-5p, hsa-miR-181b-5p, hsa-miR-186-5p, hsa-miR-18a-5p, hsa-miR-192-5p, hsa-miR-193b-3p, hsa-miR-203a-3p, hsa-miR-215-5p, hsa-miR-221-3p, hsa-miR-26a-5p, hsa-miR-29a-3p, hsa-miR-29b-3p, hsa-miR-30a-5p, hsa-miR-34a-5p,
hsa-miR-361-5p, hsa-miR-3675-5p, hsa-miR-422a, hsa-miR-451a, hsa-miR-484, hsa-miR-490-5p, hsa-miR-5003-5p, hsa-miR-505-3p, hsa-miR-505-5p, hsa-miR-615-3p, hsa-miR-625-3p, hsa-miR-708-5p, hsa-miR-744-5p, hsa-miR-92a-3p, hsa-miR-93-5p, hsa-miR-96-5p

microRNA set: DNA metabolic process
